increased cell population proliferation in antero-ventral region
Xenopus laevis, Xenbase phenotype annotations

An increased occurrence of cell population proliferation in antero-ventral region.

Identifier: XPO:0136524

Genes whose perturbation gives this phenotype (2):
- lif.L (LIF, interleukin 6 family cytokine L homeolog): mRNA injection PMID:30578761
- lif.S (LIF, interleukin 6 family cytokine S homeolog): mRNA injection PMID:30578761
